Organism: Mus musculus
Source: Mouse Genome Informatics, Mammalian Phenotype annotations of single-gene genotypes

Genes whose perturbation gives this phenotype (12):
- Ppp3cb (protein phosphatase 3, catalytic subunit, beta isoform): Ppp3cb<M3Btlr>/Ppp3cb<M3Btlr>; Ppp3cb<M3Btlr>/Ppp3cb<+>; Ppp3cb<M4Btlr>/Ppp3cb<M4Btlr>; 1 more
- Diaph1 (diaphanous related formin 1): Diaph1<M2Btlr>/Diaph1<M2Btlr>
- Ncr1 (natural cytotoxicity triggering receptor 1): Ncr1<noe>/Ncr1<noe> PMID:22267813
- Tap1 (transporter 1, ATP-binding cassette, sub-family B (MDR/TAP)): Tap1<m1Btlr>/Tap1<m1Btlr>
- Serpina3g (serine (or cysteine) peptidase inhibitor, clade A, member 3G): Serpina3g<tm1.1Arp>/Serpina3g<tm1.1Arp> PMID:22745374
- Traf3ip3 (TRAF3 interacting protein 3): Traf3ip3<tm1b(KOMP)Wtsi>/Traf3ip3<tm1b(KOMP)Wtsi> PMID:26195727
- Samd3 (sterile alpha motif domain containing 3): Samd3<tm1.1(HBEGF)Wfkr>/Samd3<tm1.1(HBEGF)Wfkr> PMID:34626120
- Itk (IL2 inducible T cell kinase): Itk<m2Btlr>/Itk<m2Btlr>
- Siglecg (sialic acid binding Ig-like lectin G): Siglecg<m2Btlr>/Siglecg<m2Btlr>
- Zfp335 (zinc finger protein 335): Zfp335<blt>/Zfp335<blt> PMID:25343476
- Themis (thymocyte selection associated): Themis<m3Btlr>/Themis<m3Btlr>
- Ptprc (protein tyrosine phosphatase receptor type C): Ptprc<m2Btlr>/Ptprc<m2Btlr>

Further genes annotated to more specific terms (20):
Il2rb, Dph6, Gmds, Tmem127, Hbs1l, Bcl3, Cd44, Nlrp1a, Elmo1, Stat2, Nckap1l, Cog6, Agk, Clpp, Bahd1, Nek8, Dcaf15, Bach2, Nfkb2, Card11

Phenotype: decreased CD8-positive, alpha-beta memory T cell number
decreased number of CD8-positive, alpha-beta T cells with memory phenotype indicated by being CD45RO and CD127-positive, or also described as being CD25-negative, CD44-high, and CD122- high
Identifier: MP:0010839
Synonyms: decreased CD8-positive, alpha-beta memory T lymphocyte number; decreased CD8-positive, alpha-beta memory T-cell number; decreased CD8-positive, alpha-beta memory T-lymphocyte number; decreased T.8Mem.Sp number; reduced CD8-positive, alpha-beta memory T lymphocyte number; reduced CD8-positive, alpha-beta memory T-cell number
Parent terms: is a decreased memory T cell number; is a decreased CD8-positive, alpha-beta T cell number; is a abnormal CD8-positive, alpha-beta memory T cell number
Child terms with annotated genes: decreased central memory CD8-positive, alpha-beta T cell number (8); decreased effector memory CD8-positive, alpha-beta T cell number (14)
